Organism: Homo sapiens
Source: Harmonizome dataset Pathway Commons Protein-Protein Interactions
Set type: interacting protein
Association: protein-protein associations from low-throughput or high-throughput protein-protein interaction data
Measurement: association by data aggregation

Genes (17):
RAB5B, ENY2, GLRX3, NUBP2, OSGEP, ALDH9A1, IKBKG, CHCHD4, NUBP1, RBM8A, DCTPP1, HNF4A, HSPB8, UBC, PPP1R2, CAPZA1, ZNRD2

Set: CIAPIN1
cytokine induced apoptosis inhibitor 1. CIAPIN1 is a cytokine-induced inhibitor of apoptosis with no relation to apoptosis regulatory molecules of the BCL2 (MIM 151430) or CASP (see MIM 147678) families. Expression of CIAPIN1 is dependent on growth factor stimulation (Shibayama et al., 2004 [PubMed 14970183]).[supplied by OMIM, Mar 2008] (NCBI Entrez Gene Database, 57019)
Link: http://www.ncbi.nlm.nih.gov/gene/57019
